Organism: Bos taurus
Source: Gene Ontology annotations
Aspect: biological process
Evidence codes: IEA electronic annotation

Genes annotated directly (3):
- BMPR2 (bone morphogenetic protein receptor type 2): involved in, IEA
- PDGFRB (platelet derived growth factor receptor beta): involved in, IEA
- ACVRL1 (activin A receptor like type 1): involved in, IEA

Further genes annotated to more specific terms (2):
- LRP5 (LDL receptor related protein 5)
- CYP1B1 (cytochrome P450 family 1 subfamily B member 1)

GO term: retina vasculature development in camera-type eye
The process whose specific outcome is the progression of the vasculature of the retina over time, from its formation to the mature structure.
Identifier: GO:0061298
Synonyms: retinal vasculature development
Parent terms: is a vasculature development; part of retina development in camera-type eye
Child terms with annotated genes: retina vasculature morphogenesis in camera-type eye (2)
